Organism: Mus musculus
Source: miEAA, GO Annotations mature

microRNAs (1):
- mmu-miR-144-3p

microRNA set: positive regulation of tumor necrosis factor production (GO:0032760)
